# protein complex assembly

Organism: Homo sapiens
Source: Harmonizome dataset GO Biological Process Annotations 2015
Set type: biological process

The aggregation, arrangement and bonding together of a set of components to form a protein complex. (Gene Ontology, GO_0006461)

Genes (879):
AARS2, AASS, ACACA, ACACB, ACAD9, ACADL, ACADS, ACAT1, ACHE, ACOT13, ACTN2, ACVRL1, ADD2, ADIPOQ, ADRB2, ADRM1, ADSL, AHCTF1, AHNAK, AIF1, AKR1C1, ALAD, ALDH5A1, ALDOA, ALDOB,
ALDOC, ALOX5AP, AMFR, ANG, ANGPT1, ANGPT4, ANGPTL4, ANLN, ANP32B, ANXA2, ANXA6, AP2S1, APBA1, APC, APCS, AQP11, AQP4, AR, ARG1, ARHGAP6, ARHGEF10, ARL2, ARL6, ASF1A, ASF1B,
ASIC1, ASPM, ATF1, ATG16L1, ATL1, ATL2, ATL3, ATP5IF1, ATP6V0A1, ATP6V0A2, ATP6V0A4, ATPAF1, ATPAF2, ATRX, AURKA, AURKB, AURKC, AXIN1, BAD, BAG4, BAX, BBS10, BBS12, BCL10, BCS1L,
BID, BIN2, BIRC2, BIRC3, BIRC5, BIRC7, BIRC8, BLM, BRAF, BRD2, BRK1, C1QL2, C1QTNF1, C1QTNF2, C1QTNF3, C1QTNF6, C1QTNF7, CAB39, CABIN1, CADPS, CADPS2, CALHM1, CALR, CALY, CAMK2D,
CAMK2G, CAND1, CAND2, CAPG, CAPN3, CAPZA1, CAPZA2, CARD10, CASP8, CASQ1, CASQ2, CAT, CATIP, CAV1, CAV2, CBR4, CCDC39, CCDC40, CCDC88C, CCL5, CCNB1, CCT2, CCT3, CCT6B, CCT8,
CD2AP, CD3E, CD3G, CD40, CD74, CDA, CDH1, CDK1, CENPA, CENPC, CENPE, CENPF, CENPH, CENPI, CENPK, CENPL, CENPM, CENPN, CENPO, CENPP, CENPQ, CENPT, CENPU, CENPW, CEP57,
CEP63, CHAF1A, CHAF1B, CHCHD5, CHD4, CHEK2, CHMP2A, CHMP4A, CHMP4B, CHP1, CHRNA2, CHRNA3, CHRNB2, CHRNB3, CLDN14, CLGN, CLINT1, CLPP, CLU, CNGB1, COA1, COA3, COBL, COG4, COL16A1,
COL1A1, COL1A2, COL6A1, COL6A2, COLEC12, COX10, COX11, COX14, COX15, COX18, COX19, CPAP, CPSF6, CPSF7, CPT1A, CREBBP, CRP, CRTC1, CRTC2, CRTC3, CRYAB, CRYZ, CSNK1D, CSNK2B, CTH,
CTNNA1, CTNNB1, CTTN, CUL3, CUTC, CYBA, CYLD, DAB2, DARS1, DAXX, DBNL, DCTPP1, DCXR, DECR1, DGKD, DGKH, DHPS, DHRS4, DIAPH1, DIAPH2, DICER1, DLG4, DLG5, DMD, DMTN,
DNAAF1, DNAAF11, DNAAF19, DNAAF2, DNAAF3, DNAAF4, DNAAF5, DNAAF6, DNM1L, DPAGT1, DPYS, DPYSL3, DRC1, DTHD1, ECT2, EGF, EHD1, EHD3, EHD4, EID2, EIF2AK3, ELOB, ELP1, EPRS1, EPS15,
EVL, EXOC8, FADD, FANCA, FANCC, FARP2, FAS, FBP1, FBXO5, FCHO1, FCHO2, FERMT2, FERMT3, FGA, FGB, FGF13, FGFRL1, FGG, FIS1, FKBP1A, FKBP4, FLNA, FMOD, FN1, GAS7,
GCH1, GCHFR, GEMIN5, GFPT1, GJA1, GJA5, GJA8, GLRB, GLS, GLUL, GMNN, GNMT, GOPC, GPAA1, GPX3, GRB2, GREM1, GRHPR, GRIN1, GSN, H1-0, H1-1, H1-10, H1-2, H1-3,
H1-4, H1-5, H1-6, H1-8, H2AB1, H2AX, H2BC1, H2BC11, H2BC12, H2BC13, H2BC14, H2BC15, H2BC17, H2BC18, H2BC21, H2BC26, H2BC3, H2BC5, H2BC9, H2BW1, H2BW2, H3-4, HACL1, HAO2, HAT1,
HAUS1, HAUS2, HAUS3, HAUS4, HAUS5, HAUS6, HAUS7, HAUS8, HBB, HBE1, HDAC3, HES1, HES5, HFE, HGSNAT, HIP1, HIRA, HJURP, HLA-DMB, HLA-DRA, HMGA1, HMGB2, HMGCL, HMGCR, HMOX1,
HP1BP3, HPRT1, HRAS, HSCB, HSF4, HSP90AA1, HSPA4, HSPD1, IDE, IGF1R, IGHMBP2, IL1RAP, IL2RB, ILK, IMPDH2, INO80, INSR, IPO4, IRAK1, ITGB1BP1, ITGB3BP, ITPR3, JAK2, JUP, KAT6A,
KAT6B, KCNA1, KCNA10, KCNA2, KCNA3, KCNA4, KCNA5, KCNA6, KCNA7, KCNAB2, KCNB1, KCNB2, KCNC1, KCNC2, KCNC3, KCNC4, KCND1, KCND2, KCND3, KCNF1, KCNG1, KCNG2, KCNG3, KCNG4, KCNH7,
KCNJ10, KCNJ12, KCNJ2, KCNQ5, KCNRG, KCNS1, KCNS2, KCNS3, KCNV1, KCNV2, KCTD1, KCTD10, KCTD11, KCTD12, KCTD13, KCTD14, KCTD15, KCTD16, KCTD17, KCTD18, KCTD19, KCTD2, KCTD20, KCTD21, KCTD3,
KCTD4, KCTD5, KCTD6, KCTD7, KCTD8, KCTD9, KIF11, KIF13A, KIF23, KIF2A, KIF3B, KIF4A, KIF4B, KIFAP3, KIFC1, KLHL12, KMT2A, KNL1, KNTC1, KPNA3, LAMC1, LCN2, LGI1, LIMS1, LIN7A,
LLGL1, LNX1, LNX2, LONP1, LPXN, LRP4, LZTS2, MACROH2A1, MACROH2A2, MAF1, MAGI1, MAGI2, MALT1, MAP10, MAP2K1, MAP7D3, MAP9, MAPK8IP2, MATN1, MAX, MBD2, MCM2, MCU, MDM2, MDM4,
MDN1, ME1, MED24, MED31, MFF, MGST1, MICALL2, MICU1, MID1IP1, MIF, MIS12, MIS18A, MIS18BP1, MITF, MKKS, MLC1, MLH1, MLKL, MNAT1, MSRB1, MSRB2, MT-CO3, MTMR2, MTSS1, MUC20,
MYBL2, MYBPC3, MYH11, MZB1, NAA60, NACC1, NACC2, NAIP, NAP1L1, NAP1L2, NAP1L3, NAP1L4, NAP1L5, NAPG, NASP, NAXE, NBR1, NCK1, NCK2, NCKAP1L, NCOR1, NDC1, NDUFAF1, NDUFAF3, NDUFAF4,
NDUFAF5, NDUFAF6, NDUFAF7, NDUFS4, NDUFS5, NDUFS7, NDUFS8, NEFL, NEK2, NEK6, NEK7, NFS1, NHERF1, NHERF2, NIFK, NLGN1, NLRC4, NLRP3, NLRP5, NOD1, NOD2, NOL3, NPM1, NPM2, NRG1,
NRG3, NSG1, NSG2, NUBPL, NUDT21, NUP107, NUP153, NUP205, NUP93, NUP98, NUPR1, OAT, OCLN, ODAD1, ODAD2, OFD1, OIP5, OLFM1, OLFM4, OOEP, OTC, OTX2, OXA1L, P2RX1, P2RX2,
P2RX3, P2RX4, P2RX6, P2RX7, PADI4, PALS2, PANX1, PANX2, PANX3, PARD3, PARD6B, PCBD1, PCBD2, PDCL, PDE4D, PDE4DIP, PDGFC, PDSS1, PDSS2, PEX11B, PEX14, PFDN6, PFKL, PFKM, PICALM,
PIK3C2A, PILRB, PKD2L1, PLN, PML, PNPT1, POGZ, POLQ, POMP, PPARGC1A, PPAT, PPID, PPIH, PPP2CA, PPP2R1A, PPP5C, PREB, PREX1, PRF1, PRKAA1, PRKAB1, PRKAG1, PRKCZ, PRLR, PRND,
PRNP, PSMD10, PSMD11, PSMD5, PSMD9, PSMG1, PSMG2, PTK2, PTK2B, PXN, QPRT, RAB11A, RAB1A, RAC1, RACGAP1, RAD51, RAF1, RANBP9, RAP1GDS1, RBBP4, RBBP7, RBMX, RCC1, REPS2, RHOA,
RIC3, RIMS1, RIPK1, RIPK3, RPS19, RRM1, RRM2, RSF1, RUVBL1, RXRA, RXRG, RYR3, S100A10, SAMHD1, SAR1B, SART3, SBF2, SCARA5, SCO1, SCO2, SCUBE1, SCUBE3, SDHAF1, SEC13, SEC16A,
SEC16B, SEC23A, SEC24A, SEC24B, SEC24C, SEC24D, SEC31A, SEPTIN11, SEPTIN7, SEPTIN9, SET, SETSIP, SF3B3, SFTPC, SH3BGR, SH3GLB1, SH3PXD2B, SHANK1, SHARPIN, SHKBP1, SHMT1, SHMT2, SHPRH, SIRT2, SKAP2,
SKI, SLC1A1, SLC22A1, SLC22A6, SLC25A33, SLC2A1, SLC34A1, SLC6A1, SLC6A4, SLC7A6, SLC7A7, SLC7A9, SLC9A1, SMAD1, SMAD2, SMAD3, SMAD4, SMARCA5, SMARCAD1, SMYD3, SNAP23, SNAP25, SNAP29, SNAP47, SNAP91,
SNX2, SOD2, SOX9, SPAG1, SPAG9, SPAST, SPICE1, SPMAP2, SPMIP6, SPP2, SPTBN5, SQSTM1, SRC, SRP54, SRR, SSBP3, ST13, STARD9, STK11, STOM, STOML2, STRA13, STX2, STX4, STXBP3,
SURF1, SYNJ1, SYT1, TAF10, TAFAZZIN, TAPBP, TBC1D20, TBCA, TCAP, TCIRG1, TCP1, TEK, TEKT2, TESPA1, TFAM, TFAP4, TGFB1, TGFBR3, TGM2, TGM3, THG1L, TIMM21, TK1, TMED10, TMED2,
TMEM33, TMEM70, TNFAIP1, TNFAIP3, TNFRSF1A, TNFRSF9, TNFSF11, TNKS, TOR1A, TOR1B, TOR2A, TP53, TP63, TP73, TPPP, TPR, TRADD, TRAF1, TRAF2, TRAF6, TRIM21, TRIM22, TRIM27, TRIM28, TRIM34,
TRIM4, TRIM6, TRIM72, TRMT61B, TRPM8, TRPV4, TRPV5, TSC1, TSC2, TSPAN4, TSPY2, TSPY4, TSPY8, TSPYL1, TSPYL2, TSPYL4, TSPYL5, TSPYL6, TTC17, TTC19, TTN, TUBA1A, TUBA1B, TUBA1C, TUBA3E,
TUBA4A, TUBAL3, TUBB, TUBB1, TUBB2A, TUBB2B, TUBB3, TUBB4A, TUBB4B, TUBB6, TUBB8, TUBD1, TUBE1, TUBGCP2, TUBGCP4, TWNK, TYSND1, UBE2C, UBE2S, UBN1, UNC13B, UPK1A, UQCC1, UQCC2, USP16,
UVRAG, UXS1, VAMP1, VAMP2, VAMP3, VAMP4, VAMP7, VAMP8, VASP, VCP, VIL1, VMA21, VWA2, VWF, WAS, WASF1, WASF3, WASL, WDCP, WIPF1, WIZ, WNT3A, XIAP, YWHAB, ZBTB1,
ZFYVE9, ZMYND10, ZNF148, ZW10

Link: http://amigo.geneontology.org/amigo/term/GO:0006461
